West syndrome
Mus musculus, Alliance of Genome Resources disease annotations

An infancy electroclinical syndrome that is characterized by infantile spasms, hypsarrhythmia on electroencephalogram and intellectual disability.

Identifier: DOID:0050562
Synonyms: Cryptogenic Infantile Spasm; cryptogenic infantile spasms; Cryptogenic West Syndrome; Hypsarrhythmia; hypsarrhythmias; Infantile Spasm
Parent terms: is a infancy electroclinical syndrome; is a generalized epilepsy
Child terms with annotated genes: Norrie disease (2); PEHO syndrome (2)
Evidence codes: IEA electronic annotation

Associated genes (5):
- Stxbp1 (syntaxin binding protein 1): implicated via orthology, IEA based on STXBP1 (Hsa)
- Mc2r (melanocortin 2 receptor): implicated via orthology, IEA based on MC2R (Hsa)
- Guf1 (GUF1 homolog, GTPase): implicated via orthology, IEA based on GUF1 (Sce)
- Cfl1 (cofilin 1, non-muscle): marker via orthology, IEA based on Cfl1 (Rno)
- Abat (4-aminobutyrate aminotransferase): implicated via orthology, IEA based on Abat (Rno)

Further genes annotated to more specific terms (4):
Ndp Igf1 Znhit3 Fzd4
